Set: VEGFR2
Species: Homo sapiens
Database: Harmonizome dataset Kinase Library Tyrosine Kinome Atlas
Set type: kinase
Association: substrate-kinase associations from high-thorughput and low-thoroughput phosphoproteomics data
Measurement: protein expression by mass spectrometry

Genes (100):
SEC14L3, SEC14L2, ARHGAP30, GTF2F2, NDUFS6, USP31, PM20D2, EML4, LRBA, KCNN1, EIF1B, EIF1, TGOLN2, PPP2CA, RFTN1, RAC1, FCHO1, PLPPR4, EIF3I, RALGPS2, ALOX5, TRPC6, MRPS27, ESYT2, TENM3,
PADI2, SYNCRIP, FKBP5, WWP2, DLG2, ITSN1, DENND1A, SLC7A6, N4BP3, SNU13, DLG3, STARD13, SH2D3C, MCC, KTN1, RUSC2, LURAP1L, TPRN, PPP1R18, ARHGEF40, TIGIT, PTPRA, ABCC2, TFIP11, MELK,
CBFB, DMWD, PARD6B, CHRNB1, IRS4, SMG8, DCTN4, THRB, SH2D1B, ATXN1, HCST, RASGRP4, KAT2A, INPP4B, POLR1G, IL7R, CEP170B, FZD2, KCTD12, ITGB2, SIPA1L1, PHLDB3, SRP14, RGS10, NAXE,
TNNI3, TLR5, CUEDC2, ATP7A, NOX5, AHSA1, TRIOBP, NIPSNAP1, ARHGEF15, CD82, TASOR2, TERB1, RAB5B, RAB5A, PTPRE, MUC16, IRF1, PSMB4, CNOT9, CLDN1, MYL12B, NKD2, PLEKHG2, TRIM25, CSNK2A2
